Organism: Rattus norvegicus
Source: Gene Ontology annotations
Aspect: molecular function
Evidence codes: IBA biological aspect of ancestor; IEA electronic annotation; ISO sequence orthology

Genes annotated directly (1):
- Mri1: enables, IEA; IBA; ISO

GO term: S-methyl-5-thioribose-1-phosphate isomerase activity
Catalysis of the reaction: S-methyl-5-thio-alpha-D-ribose 1-phosphate = S-methyl-5-thio-D-ribulose 1-phosphate.
Identifier: GO:0046523
Synonyms: 5-methylthioribose-1-phosphate isomerase activity
Parent terms: is a intramolecular oxidoreductase activity, interconverting aldoses and ketoses
